# thiamine pyrophosphate transmembrane transport

Organism: Arabidopsis thaliana
Source: Gene Ontology annotations
Aspect: biological process
Evidence codes: IBA biological aspect of ancestor; IGI genetic interaction

The process in which thiamine pyrophosphate is transported across a membrane.

Genes annotated directly (2):
- AT5G48970 (Mitochondrial substrate carrier family protein): acts upstream of or within, IGI with SGD:S000003328 PMID:22426856 | involved in, IBA
- AT3G21390 (Mitochondrial substrate carrier family protein): acts upstream of or within, IGI with SGD:S000003328 PMID:22426856 | involved in, IBA

Identifier: GO:0030974
Synonyms: thiamin diphosphate transport; thiamin pyrophosphate transport; thiamine diphosphate transport; TPP transport
Parent terms: is a quaternary ammonium group transport; is a organophosphate ester transport; is a thiamine transmembrane transport
